# modulation of chemical synaptic transmission

Organism: Danio rerio
Source: Gene Ontology annotations
Aspect: biological process
Evidence codes: IBA biological aspect of ancestor; IEA electronic annotation

Any process that modulates the frequency or amplitude of synaptic transmission, the process of communication from a neuron to a target (neuron, muscle, or secretory cell) across a synapse. Amplitude, in this case, refers to the change in postsynaptic membrane potential due to a single instance of synaptic transmission.

Genes annotated directly (1):
- nptna (neuroplastin a): involved in, IEA

Genes annotated directly: involved in, IBA (37):
- arrb2a (arrestin, beta 2a)
- bcr (BCR activator of RhoGEF and GTPase)
- cplx1 (complexin 1)
- dlgap1a (DLG associated protein 1a)
- dlgap1b (DLG associated protein 1b)
- gria2a (glutamate ionotropic receptor AMPA type subunit 2a)
- gria3b (glutamate ionotropic receptor AMPA type subunit 3b)
- grid1a (glutamate ionotropic receptor delta type subunit 1a)
- grid1b (glutamate ionotropic receptor delta type subunit 1b)
- grid2 (glutamate ionotropic receptor delta type subunit 2)
- grik1a (glutamate ionotropic receptor kainate type subunit 1a)
- grik1b (glutamate ionotropic receptor kainate type subunit 1b)
- grik2 (glutamate ionotropic receptor kainate type subunit 2)
- grik3 (glutamate ionotropic receptor kainate type subunit 3)
- grik4 (glutamate ionotropic receptor kainate type subunit 4)
- grik5 (glutamate ionotropic receptor kainate type subunit 5)
- grik6 (glutamate receptor, ionotropic, kainate 6)
- grin3ba (glutamate ionotropic receptor NMDA type subunit 3B a)
- grin3bb (glutamate ionotropic receptor NMDA type subunit 3B b)
- LOC563017 (neurexophilin-1)
- lrrc4.1 (leucine rich repeat containing 4.1)
- lrrc4.2 (leucine rich repeat containing 4.2)
- lrrc4cb (leucine rich repeat containing 4C, genome duplicate b)
- ngfa (nerve growth factor a (beta polypeptide))
- ngfb (nerve growth factor b (beta polypeptide))
- nlgn3a (neuroligin 3a)
- nlgn3b (neuroligin 3b)
- ntf3 (neurotrophin 3)
- ntf4 (neurotrophin 4)
- nxph1 (neurexophilin 1)
- nxph2a (neurexophilin 2a)
- nxph2b (neurexophilin 2b)
- nxph4 (neurexophilin 4)
- pxk (PX domain containing serine/threonine kinase)
- si:ch211-212k18.15 (si:ch211-212k18.15)
- si:ch211-251b21.1 (si:ch211-251b21.1)
- si:ch211-264f5.8 (si:ch211-264f5.8)

Further genes annotated to more specific terms (76):
atcaya atf4a baiap3 c1ql1 c1ql1l2 c1ql2 c1ql3a c1ql4a cacng2b cacng3b cacng4b cacng5a cacng7a cacng8a cacng8b camk2b1 camk2b2 camk2d1 camk2d2 camk2g1 cbln11 cbln12 cbln17 cbln20 chrna1
chrna2b chrna4a crhr2 drd3 drd4a dtnbp1a fxr1 grin2aa grin2bb grin2ca grm1a grm1b grm2a jph3a jph3b kat2a lzts1 mctp1a mctp2a nalcn necab2 neurl1aa neurl1ab npas4a nptx2a
nptx2b nsmfa nsmfb plcl1 plcl2 rap1ab rap1b rgs14a rims3 shisa9a shisa9b si:ch211-51h9.6 si:dkey-175g6.2 si:dkeyp-110c7.4 si:dkeyp-74b6.2 sipa1l1 slc24a1 slc24a2b slc38a2 sv2bb syt13 syt1a syt2a syt2b syt5b
usp46

Identifier: GO:0050804
Synonyms: regulation of chemical synaptic transmission; regulation of synaptic transmission
Parent terms: is a regulation of trans-synaptic signaling
Regulates: regulates chemical synaptic transmission
Child terms with annotated genes: regulation of synaptic transmission, cholinergic (2); regulation of synaptic transmission, GABAergic (6); regulation of neurotransmitter secretion (14); regulation of synaptic plasticity (29); negative regulation of synaptic transmission (4); positive regulation of synaptic transmission (16); regulation of synaptic transmission, glutamatergic (15); presynaptic modulation of chemical synaptic transmission (4); regulation of translation at synapse, modulating synaptic transmission (1); trans-synaptic signaling, modulating synaptic transmission (11)
